Organism: Homo sapiens
Source: Alliance of Genome Resources disease annotations
Evidence codes: IAGP association of genotype and phenotype

Associated genes (1):
- SFTPA1 (surfactant protein A1): implicated, IAGP

Disease: interstitial lung disease 1
An interstitial lung disease characterized by a progressive remodeling of the alveolar interstitium that has material basis in heterozygous mutation in the SFTPA1 gene on chromosome 10q22.
Identifier: DOID:0060941
Synonyms: ILD1; SFTPA1-RELATED CONDITION
Parent terms: is a autosomal dominant disease; is a autosomal recessive disease; is a interstitial lung disease
